# oligosaccharyl transferase activity

Organism: Candida tropicalis MYA-3404
Source: Gene Ontology annotations
Aspect: molecular function
Evidence codes: IEA electronic annotation

Catalysis of the transfer of a oligosaccharyl group to an acceptor molecule, typically another carbohydrate or a lipid.

Genes annotated directly (1):
- STT3 (dolichyl-diphosphooligosaccharide--protein glycosyltransferase subunit): enables, IEA

Further genes annotated to more specific terms (3):
WBP1 CTRG_04572 OST1

Identifier: GO:0004576
Synonyms: oligosaccharide transferase activity
Parent terms: is a hexosyltransferase activity
Child terms with annotated genes: dolichyl-diphosphooligosaccharide-protein glycotransferase activity (3)
